Epithelial cell, Uterus, Cervical cancer
Homo sapiens, CellMarker 2.0

Cell Ontology: CL:0000066
Papers: REX1 promotes EMT-induced cell metastasis by activating the JAK2/STAT3-signaling pathway by targeting SOCS1 in cervical cancer. Oncogene 2019 (PMID 31409905) | Single-cell transcriptomics reveals the landscape of intra-tumoral heterogeneity and transcriptional activities of ECs in CC. Molecular therapy. Nucleic acids 2021 (PMID 33996252)
Tissue: Uterus
Condition: Cervical cancer

Marker genes (14):
- EPCAM (epithelial cell adhesion molecule): experiment (PMID 33996252)
- LAMC2 (laminin subunit gamma 2): experiment (PMID 33996252)
- CRABP2 (cellular retinoic acid binding protein 2): experiment (PMID 33996252)
- LY6D (lymphocyte antigen 6 family member D): experiment (PMID 33996252)
- TP63 (tumor protein p63): experiment (PMID 33996252)
- CDKN2A (cyclin dependent kinase inhibitor 2A): experiment (PMID 33996252)
- TOP2A (DNA topoisomerase II alpha): experiment (PMID 33996252)
- UBE2C (ubiquitin conjugating enzyme E2 C): experiment (PMID 33996252)
- ADH7 (alcohol dehydrogenase 7 (class IV), mu or sigma polypeptide): experiment (PMID 33996252)
- CACA4: experiment (PMID 33996252)
- CDH1 (cadherin 1): experiment (PMID 33996252)
- E-cadherin: experiment (PMID 31409905)
- CEACAM1 (CEA cell adhesion molecule 1): experiment (PMID 33996252)
- SELENOP (selenoprotein P): reported as SEPP1; experiment (PMID 33996252)
